# HMGN3 (high mobility group nucleosomal binding domain 3)

Organism: Homo sapiens
Source: ChEA3 tissue library, skin
Content: genes co-expressed with the factor in samples of this tissue

Co-expressed genes (300):
SUMO2, TRA2A, C1orf56, NDUFA5, ZFAND6, RPL23, TMEM126B, H3-3B, SUMO1, HNRNPH1, MAT2B, SPAG16, SRP9, NACA4P, LRRC75A, MRFAP1L1, EIF4E, MEAF6, H3-3A, VBP1, NAP1L2, UBE2B, PANK1, GABARAPL2, EEF1AKMT2,
CCDC152, CTD-2290C23.1, IER3IP1, RAB1A, ANKRD46, TRIT1, CTD-2287O16.1, PCMTD1, PPP6C, PTMA, MMD, HESX1, ZNF273, UBE2N, TMEM128, CNTD1, NACA3P, PHYHIPL, CDX4, ZNF677, YTHDF2, GCA, ZC2HC1A, TFAP2C, CH507-9B2.9,
ARLN, SPCS1, GIPC2, ZFP14, FAM204A, ARGLU1, C5orf15, TMEM14A, GLB1L3, SELENOT, TMBIM4, CDC37L1, OARD1, GLCCI1, PPM1B, NEIL2, AK7, NPY1R, CLDN8, GATM, PPIL3, COIL, MYLK4, CD9, CFAP68,
CISD2, BTC, CA13, PDCD4, ID4, MBTD1, TSNAX, STXBP3, COA5, RP11-569G9.7, USP6, C11orf71, BLOC1S2, ACOT13, UQCRB, RPL27, LMBRD1, CHMP5, ACADL, ISCA1, MTHFD2L, BORCS7, PEX11B, PPP4R3A, ANAPC16,
RP1-278E11.3, LRRC1, PPP1R2, ABRACL, RAB28, PSMD5, OTUD1, TTC32, GTF2IP1, SRGAP2C, RWDD3, ZNF418, P2RY1, PCMTD2, GAL3ST4, COX16, CAMLG, MOB4, FBXO3, KDM2B, ARL6IP6, COXFA4, SHLD2P1, HMGB1, AXIN2,
GET1, POLR2M, FAM153B, WTAP, SMNDC1, TMX1, TSN, PCNP, MORF4L1, HEY2, MYB, RMI1, C1orf52, CLDN16, SRSF2, AADACL2, RP11-35D5.4, C2orf69, RIOX2, SIAH1, RAB11A, SMIM14, MPIG6B, ZCCHC10, RAMAC,
RHNO1, ETFBKMT, MANSC1, CNOT7, DZANK1, RNF2, CBR4, RPL12P38, CD1A, FAM153A, ZRANB2, RAB40B, AL928654.7, TSPAN13, CLDND1, MED4, TMPRSS11GP, TUSC1, MBIP, GHITM, PCMT1, NPTN, RAB14, AC025335.1, ZNF738,
MKRN1, RP4-635E18.9, ALG13, PREPL, CD1E, FBXW7, ZNF345, TNFRSF13C, RPS11, KCTD6, FHIT, PRRC1, GLTP, CDC42SE2, AC005251.3, RUNDC3B, ZNF681, RERGL, MTMR11, RWDD4, RPS20, ZBTB18, COX7B, UBE2E2, RAB18,
RAB33B, TM2D1, PRIMPOL, PGGT1B, HSF2, XK, NHLH2, SRP19, RALA, SRRM1, C1orf210, RABL2A, EIF3E, CARNMT1, TMEM168, ZNF22, SDHAF3, TRAPPC6B, IMPACT, CAPZA2, RALYL, BMP7, KRT10-AS1, YTHDC1, RFFL,
NDUFC2, VPS36, CLCN3, ZNF711, ITM2A, UBE2D1, IKZF5, GSTA4, THAP1, CCL15-CCL14, SMARCAD1, WDSUB1, COMMD2, ATF1, N4BP2L1, LSM14A, IQANK1, OR7E28P, ZNF548, RTN1, GJA1, NFYB, HIPK1, ZNF599, POLI,
BTF3L4, CHPT1, FAM76B, BKGD, VPS26A, HOXA3, SLITRK2, RAB3D, SSPN, SLC15A1, OTUD7A, ZCRB1, ARL4A, BET1, ZNF706, SUDS3, ANGPTL5, ENDOU, C5orf46, LRIT2, CNTNAP3B, CLPX, TBL1XR1, OCLN, ARHGEF35,
PPP1CB, SLC19A2, LEPR, TM2D3, WIF1, COX7A2L, DCPH1, KIF21A, RAB6A, TMEM9B, NAB1, RPL41, REEP1, ZNF772, RPS27A, ARF6, PCDHB4, TSPAN6, TMEM144, RMND5A, MAF, TOB1, NEBL, SEC11A, TOMM22
